Organism: Homo sapiens
Source: DisGeNET, curated associations
Class: Neoplastic Process

Associated genes (43):
- CTNNB1 (catenin beta 1): score 0.40; CTD; 0 papers
- MYC (MYC proto-oncogene, bHLH transcription factor): score 0.40; CTD; 1 papers
- MYCN (MYCN proto-oncogene, bHLH transcription factor): score 0.40; CTD; 1 papers
- OTX2 (orthodenticle homeobox 2): score 0.40; CTD; 1 papers
- PIK3CG (phosphatidylinositol-4,5-bisphosphate 3-kinase catalytic subunit gamma): score 0.40; CTD; 1 papers
- PTCH1 (patched 1): score 0.40; CTD; 3 papers
- STAT3 (signal transducer and activator of transcription 3): score 0.40; CTD; 1 papers
- SUFU (SUFU negative regulator of hedgehog signaling): score 0.40; CTD; 0 papers
- ATOH1 (atonal bHLH transcription factor 1): score 0.39; CTD; 1 papers
- APC (APC regulator of Wnt signaling pathway): score 0.38; CTD; 1 papers
- CDK6 (cyclin dependent kinase 6): score 0.38; CTD; 2 papers
- ERBB2 (erb-b2 receptor tyrosine kinase 2): score 0.37; CTD; 1 papers
- RASSF1 (Ras association domain family member 1): score 0.36; CTD; 1 papers
- ESR2 (estrogen receptor 2): score 0.35; CTD; 1 papers
- HIC1 (HIC ZBTB transcriptional repressor 1): score 0.35; CTD; 1 papers
- DNMT1 (DNA methyltransferase 1): score 0.34; CTD; 1 papers
- PDGFRA (platelet derived growth factor receptor alpha): score 0.34; CTD; 1 papers
- BRD4 (bromodomain containing 4): score 0.34; CTD; 1 papers
- BRCA2 (BRCA2 DNA repair associated): score 0.33; CTD; 0 papers
- PRAME (PRAME nuclear receptor transcriptional regulator): score 0.33; CTD; 1 papers
- MYCL (MYCL proto-oncogene, bHLH transcription factor): score 0.31; CTD; 1 papers
- S100A4 (S100 calcium binding protein A4): score 0.31; CTD; 1 papers
- S100A6 (S100 calcium binding protein A6): score 0.31; CTD; 1 papers
- S100A10 (S100 calcium binding protein A10): score 0.31; CTD; 1 papers
- SCG5 (secretogranin V): score 0.31; CTD; 1 papers
- VAV1 (vav guanine nucleotide exchange factor 1): score 0.31; CTD; 1 papers
- PTCH2 (patched 2): score 0.31; CTD; 0 papers
- STRADA (STE20 related adaptor alpha): score 0.31; CTD; 1 papers
- CCNE1 (cyclin E1): score 0.30; CTD; 1 papers
- FLI1 (Fli-1 proto-oncogene, ETS transcription factor): score 0.30; CTD; 1 papers
- MPL (MPL proto-oncogene, thrombopoietin receptor): score 0.30; CTD; 1 papers
- BRD2 (bromodomain containing 2): score 0.30; CTD; 1 papers
- SKP2 (S-phase kinase associated protein 2): score 0.30; CTD; 1 papers
- KAT6A (lysine acetyltransferase 6A): score 0.30; CTD; 1 papers
- BRD3 (bromodomain containing 3): score 0.30; CTD; 1 papers
- IRS2 (insulin receptor substrate 2): score 0.30; CTD; 1 papers
- SCML2 (Scm polycomb group protein like 2): score 0.30; CTD; 1 papers
- KDM4B (lysine demethylase 4B): score 0.30; CTD; 1 papers
- KDM4C (lysine demethylase 4C): score 0.30; CTD; 1 papers
- EHMT1 (euchromatic histone lysine methyltransferase 1): score 0.30; CTD; 1 papers
- L3MBTL2 (L3MBTL histone methyl-lysine binding protein 2): score 0.30; CTD; 1 papers
- L3MBTL3 (L3MBTL histone methyl-lysine binding protein 3): score 0.30; CTD; 1 papers
- SMYD4 (SET and MYND domain containing 4): score 0.30; CTD; 1 papers

Disease: Adult Medulloblastoma
UMLS: C0278876
